Testis-specific kinase 2 (TESK2)
Therapeutic Target Database, literature-reported target

Gene: TESK2
Synonyms: Testicular protein kinase 2; Dual specificity testis-specific protein kinase 2
EC number: EC 2.7.12.1
Function: Dual specificity protein kinase activity catalyzing autophosphorylation and phosphorylation of exogenous substrates on both serine/threonine and tyrosine residues. Phosphorylates cofilin at 'Ser-3'. May play an important role in spermatogenesis.

Drugs by highest clinical status
Investigative: PMID22902653C30 (inhibitor); PMID22902653C31 (inhibitor); PMID22902653C35 (inhibitor)
